Organism: Homo sapiens
Source: Harmonizome dataset PFOCR Pathway Figure Associations 2024
Set type: pathway
Association: protein-pathway associations extracted from figures in published literature
Measurement: association by literature curation

Genes (30):
ADM ALPK2 AMPD3 ARHGDIB ASS1 ATF3 BATF BCL2 CLIC1 CTSH ELF3 GLDC GPHN IGLL1 LAMA1 LDLR LY9 MMP10 MNT NDP NMI NNT OCTN3 OTUD4 PDE4DIP
PLAC8 PLK2 SPRY1 TCEAL2 ZBTB10

Gene set: PMC2873801__F4
Relationships between differentially expressed miRNAs, putative target genes, and functions (Pathway Figure Optical Character Recognition, )
Study: PMC2873801
Link: https://pfocr.wikipathways.org/figures/PMC2873801__F4.html
